Organism: Rattus norvegicus
Source: Gene Ontology annotations
Aspect: biological process
Evidence codes: IEA electronic annotation; ISO sequence orthology

Genes annotated directly (2):
- Tnf (tumor necrosis factor): involved in, IEA; ISO
- Ifng (interferon gamma): involved in, ISO

GO term: positive regulation of vitamin D biosynthetic process
Any process that increases the rate, frequency or extent of a vitamin D biosynthetic process. Vitamin D biosynthesis is the chemical reactions and pathways resulting in the formation of vitamin D, any of a group of related, fat-soluble compounds that are derived from delta-5,7 steroids and play a central role in calcium metabolism. Specific forms of vitamin D include calciferol (ergocalciferol; vitamin D2) and cholecalciferol (calciol; vitamin D3).
Identifier: GO:0060557
Parent terms: is a positive regulation of steroid biosynthetic process; is a positive regulation of vitamin metabolic process; is a regulation of vitamin D biosynthetic process
Regulates: positively regulates vitamin D biosynthetic process
